RP11-216B9.6
Homo sapiens, miEAA, NPInter mature

microRNAs (5):
- hsa-miR-758-3p
- hsa-miR-486-3p
- hsa-miR-488-3p
- hsa-miR-214-5p
- hsa-miR-154-3p
